Odynophagia
Homo sapiens, Human Phenotype Ontology gene annotations

Pain experienced with swallowing.

Identifier: HP:0032043
Synonyms: Painful swallowing
Parent terms: is a Functional abnormality of the gastrointestinal tract

Genes with this phenotype in their diseases (2):
- STAT3 (signal transducer and activator of transcription 3): hyper-IgE recurrent infection syndrome 1, autosomal dominant (OMIM:147060, 4/70)
- PIGA (phosphatidylinositol glycan anchor biosynthesis class A): Paroxysmal nocturnal hemoglobinuria (ORPHA:447, occasional)
